Organism: Homo sapiens
Source: Enrichr library DisGeNET
Set type: genes associated with a disease
Resource: https://www.disgenet.org

Genes (107):
ADAMTS1, ADM, ADORA2A, AHSA1, AIMP1, AIMP2, AMOT, ANO2, ATN1, BABAM2, BIRC7, BRAF, CCL20, CCN4, CCR6, CD209, CD40LG, CIMIP1, COL18A1, COL4A3, CRK, CSF2, CXCL8, CXCR2, DCTN4,
DDX53, DESI2, DLL4, EGFR, EML2, EML5, EXTL3, F2, FGF2, FLT1, GLB1, GPR65, GRAP2, GTF2H1, H1-0, HBEGF, HGF, IFNG, IL10, IL17A, IL17D, IL18, IL1B, IL2, IL27,
IL2RG, IL33R, IL6, IRAK3, KDR, KHDRBS1, LGALS1, LGR4, LINC01194, LRG1, MAPK1, MAPK14, MMP12, MMP2, MMP9, MSTN, MT-CO2, MT-ND1, MYDGF, NFKB1, NME1, NOCT, NUP62, OPRM1, PCNA,
PECAM1, PGF, POLDIP2, POMC, PON1, POU5F1, PRDX6, PRTN3, PSMD4, PTGER3, PTGS2, RNF19A, ROBO4, RTN4R, SIRT1, SPHK2, SQSTM1, SYF2, TERT, TGFA, TGFB1, THBS1, TIMP2, TLR4, TMED1,
TNF, TNFRSF9, TXNRD1, VASH1, VEGFA, WDHD1, XPA

Gene list: Carcinoma, Lewis Lung
